Disease: autosomal dominant distal hereditary motor neuronopathy 12
Species: Caenorhabditis elegans
Database: Alliance of Genome Resources disease annotations
Description: An autosomal dominant distal hereditary motor neuronopathy that has material basis in heterozygous mutation in the REEP1 gene on 2p11.2.
Identifier: DOID:0111205
Synonyms: DHMN5B; DHMN VB; distal hereditary motor neuronopathy, Harding type VB; distal hereditary motor neuronopathy type 5B; distal hereditary motor neuronopathy type VB; distal hereditary motor neuropathy, Harding type VB
Parent terms: is a autosomal dominant distal hereditary motor neuronopathy
Evidence codes: IEA electronic annotation

Associated genes (1):
- T19C3.4 (HVA22/TB2/DP1 family protein): implicated via orthology, IEA based on REEP1 (Hsa)
